Organism: Homo sapiens
Source: singleCellBase
Tissue: Brain

Markers, PMID 32961131 (6):
- ABCC9 (ATP binding cassette subfamily C member 9)
- ACTA2 (actin alpha 2, smooth muscle)
- CNN1 (calponin 1)
- MYH11 (myosin heavy chain 11)
- PDLIM3 (PDZ and LIM domain 3)
- TAGLN (transgelin)

Cell type: Muscle cells, Brain
Subtypes: Vascular smooth muscle cells
Papers: Single-Cell Analyses Identify Brain Mural Cells Expressing CD19 as Potential Off-Tumor Targets for CAR-T Immunotherapies
